Organism: Rattus norvegicus
Source: Alliance of Genome Resources disease annotations
Evidence codes: IEA electronic annotation

Associated genes (1):
- Lman2l (lectin, mannose-binding 2-like): implicated via orthology, IEA based on LMAN2L (Hsa)

Disease: autosomal recessive intellectual developmental disorder 52
An autosomal recessive intellectual developmental disorder that has material basis in homozygous mutation in the LMAN2L gene on chromosome 2q11.
Identifier: DOID:0081215
Synonyms: intellectual disability, autosomal recessive 52; mental retardation, autosomal recessive 52; MRT52
Parent terms: is a autosomal recessive intellectual developmental disorder
